Gene list: GOBP_ENDOTHELIAL_CELL_CELL_ADHESION
Species: Homo sapiens
Database: MSigDB 2026.2.Hs, GO biological process
Description: endothelial cell-cell adhesion
Exact source: GO:0071603

Members (5):
- THBS4 (thrombospondin 4)
- THBS2 (thrombospondin 2)
- JUP (junction plakoglobin)
- CCN3 (cellular communication network factor 3)
- THBS1 (thrombospondin 1)
